N-terminal protein amino acid methylation
Candida albicans SC5314, Gene Ontology annotations

The methylation of the N-terminal amino acid of a protein.

Identifier: GO:0006480
Parent terms: is a protein methylation; is a N-terminal protein amino acid modification
Aspect: biological process
Evidence codes: IEA electronic annotation

Genes annotated directly (1):
- CAALFM_C700490CA (N-terminal protein methyltransferase): acts upstream of or within, IEA
